# SREBP-SCAP complex retention in endoplasmic reticulum

Organism: Sus scrofa
Source: Gene Ontology annotations
Aspect: biological process
Evidence codes: IBA biological aspect of ancestor; IEA electronic annotation; ISS sequence or structural similarity

Any process in which the SREBP-SCAP complex is maintained in the endoplasmic reticulum and prevented from moving elsewhere. The SREBP-SCAP complex is formed by the association of sterol regulatory element binding protein (SREBP) and SREBP-cleavage-activating protein (SCAP). In the absence of sterols, the SREBP-SCAP complex is packaged into COPII vesicles and travels to the Golgi apparatus to be processed. In the presence of sterols, the complex binds ER-resident proteins such as INSIG, which retain the complex in the ER.

Genes annotated directly (2):
- INSIG1 (insulin induced gene 1): involved in, IBA; IEA
- INSIG2 (insulin induced gene 2): involved in, ISS; IBA; IEA

Identifier: GO:0036316
Parent terms: is a maintenance of protein localization in endoplasmic reticulum; is a negative regulation of SREBP signaling pathway; part of cellular response to sterol
